Disease: osteogenesis imperfecta type 12
Species: Xenopus laevis
Database: Alliance of Genome Resources disease annotations
Description: An osteogenesis imperfecta that has material basis in mutation in the SP7 gene on chromosome 12q13.
Identifier: DOID:0110348
Synonyms: OI12; OI, TYPE XII; Osteogenesis Imperfecta, Type XII
Parent terms: is a autosomal recessive disease; is a osteogenesis imperfecta
Evidence codes: IEA electronic annotation

Associated genes (2):
- sp7.L (Sp7 transcription factor L homeolog): implicated via orthology, IEA based on SP7 (Hsa)
- sp7.S (Sp7 transcription factor S homeolog): implicated via orthology, IEA based on SP7 (Hsa)
